Organism: Homo sapiens
Source: Harmonizome dataset GO Biological Process Annotations 2015
Set type: biological process

Genes (112):
- ADA (adenosine deaminase)
- ADK (adenosine kinase)
- AIF1 (allograft inflammatory factor 1)
- BCL2 (BCL2 apoptosis regulator)
- BCL6 (BCL6 transcription repressor)
- BLM (BLM RecQ like helicase)
- BST1 (bone marrow stromal cell antigen 1)
- CARD11 (caspase recruitment domain family member 11)
- CARMIL2 (capping protein regulator and myosin 1 linker 2)
- CCL19 (C-C motif chemokine ligand 19)
- CCL5 (C-C motif chemokine ligand 5)
- CCR2 (C-C motif chemokine receptor 2)
- CD1D (CD1d molecule)
- CD24 (CD24 molecule)
- CD274 (CD274 molecule)
- CD276 (CD276 molecule)
- CD28 (CD28 molecule)
- CD38 (CD38 molecule)
- CD3E (CD3 epsilon subunit of T-cell receptor complex)
- CD40 (CD40 molecule)
- CD46 (CD46 molecule)
- CD55 (CD55 molecule (Cromer blood group))
- CD59 (CD59 molecule (CD59 blood group))
- CD74 (CD74 molecule)
- CD80 (CD80 molecule)
- CD81 (CD81 molecule)
- CD86 (CD86 molecule)
- CDKN1A (cyclin dependent kinase inhibitor 1A)
- CHRNB2 (cholinergic receptor nicotinic beta 2 subunit)
- CLCF1 (cardiotrophin like cytokine factor 1)
- CORO1A (coronin 1A)
- CSF1 (colony stimulating factor 1)
- DHPS (deoxyhypusine synthase)
- DNAJA3 (DnaJ heat shock protein family (Hsp40) member A3)
- EBI3 (Epstein-Barr virus induced 3)
- EFNB1 (ephrin B1)
- FADD (Fas associated via death domain)
- FGF10 (fibroblast growth factor 10)
- FOXP3 (forkhead box P3)
- GPAM (glycerol-3-phosphate acyltransferase, mitochondrial)
- GPR183 (G protein-coupled receptor 183)
- HES1 (hes family bHLH transcription factor 1)
- HHLA2 (HHLA2 member of B7 family)
- HLA-DMB (major histocompatibility complex, class II, DM beta)
- HLA-DPA1 (major histocompatibility complex, class II, DP alpha 1)
- HLA-DPB1 (major histocompatibility complex, class II, DP beta 1)
- HLA-E (major histocompatibility complex, class I, E)
- IFNG (interferon gamma)
- IGF1 (insulin like growth factor 1)
- IGF2 (insulin like growth factor 2)
- IGFBP2 (insulin like growth factor binding protein 2)
- IL12A (interleukin 12A)
- IL12B (interleukin 12B)
- IL12RB1 (interleukin 12 receptor subunit beta 1)
- IL13 (interleukin 13)
- IL13RA1 (interleukin 13 receptor subunit alpha 1)
- IL15 (interleukin 15)
- IL18 (interleukin 18)
- IL1B (interleukin 1 beta)
- IL2 (interleukin 2)
- IL21 (interleukin 21)
- IL23A (interleukin 23 subunit alpha)
- IL23R (interleukin 23 receptor)
- IL2RA (interleukin 2 receptor subunit alpha)
- IL4 (interleukin 4)
- IL5 (interleukin 5)
- IL6 (interleukin 6)
- IL6ST (interleukin 6 cytokine family signal transducer)
- IL7 (interleukin 7)
- IRS2 (insulin receptor substrate 2)
- ITGAL (integrin subunit alpha L)
- JAK3 (Janus kinase 3)
- MEF2C (myocyte enhancer factor 2C)
- MIF (macrophage migration inhibitory factor)
- NCK1 (NCK adaptor protein 1)
- NCK2 (NCK adaptor protein 2)
- NCKAP1L (NCK associated protein 1 like)
- NFATC2 (nuclear factor of activated T cells 2)
- PDCD1LG2 (programmed cell death 1 ligand 2)
- PELI1 (pellino E3 ubiquitin protein ligase 1)
- PNP (purine nucleoside phosphorylase)
- PRKCQ (protein kinase C theta)
- PTPRC (protein tyrosine phosphatase receptor type C)
- PYCARD (PYD and CARD domain containing)
- RIPK2 (receptor interacting serine/threonine kinase 2)
- SASH3 (SAM and SH3 domain containing 3)
- SHH (sonic hedgehog signaling molecule)
- SPTA1 (spectrin alpha, erythrocytic 1)
- STAT5A (signal transducer and activator of transcription 5A)
- STAT5B (signal transducer and activator of transcription 5B)
- SYK (spleen associated tyrosine kinase)
- TAC1 (tachykinin precursor 1)
- TACR1 (tachykinin receptor 1)
- TICAM1 (TIR domain containing adaptor molecule 1)
- TIRAP (TIR domain containing adaptor protein)
- TLR4 (toll like receptor 4)
- TMIGD2 (transmembrane and immunoglobulin domain containing 2)
- TNFRSF13C (TNF receptor superfamily member 13C)
- TNFRSF4 (TNF receptor superfamily member 4)
- TNFSF13B (TNF superfamily member 13b)
- TNFSF4 (TNF superfamily member 4)
- TNFSF9 (TNF superfamily member 9)
- TRAF6 (TNF receptor associated factor 6)
- VAV3 (vav guanine nucleotide exchange factor 3)
- VCAM1 (vascular cell adhesion molecule 1)
- VTCN1 (V-set domain containing T cell activation inhibitor 1)
- WNT3A (Wnt family member 3A)
- XCL1 (X-C motif chemokine ligand 1)
- ZAP70 (zeta chain of T cell receptor associated protein kinase 70)
- ZNF335 (zinc finger protein 335)
- ZP3 (zona pellucida glycoprotein 3)
- ZP4 (zona pellucida glycoprotein 4)

Gene list: positive regulation of mononuclear cell proliferation
Any process that activates or increases the frequency, rate or extent of mononuclear cell proliferation. (Gene Ontology, GO_0032946)
Link: http://amigo.geneontology.org/amigo/term/GO:0032946
